centrosome localization
Caenorhabditis elegans, Gene Ontology annotations

Any process in which a centrosome is transported to, and/or maintained in, a specific location within the cell.

Identifier: GO:0051642
Synonyms: centrosome localisation; establishment and maintenance of centrosome localization
Parent terms: is a microtubule organizing center localization
Child terms with annotated genes: maintenance of centrosome location (8)
Aspect: biological process
Evidence codes: IBA biological aspect of ancestor; IEA electronic annotation; IMP mutant phenotype

Genes annotated directly (7):
- ify-1 (Securin-like protein): involved in, IMP (happens during mitotic cell cycle; occurs in embryonic cell) PMID:12498686
- ints-13 (Protein asunder): involved in, IBA
- tba-2 (Tubulin alpha-2 chain): involved in, IMP PMID:14697201
- nud-2 (Protein nud-2): involved in, IBA
- zyg-12 (Zygote defective protein 12): involved in, IMP PMID:14697201
- dhc-1 (Dynein heavy chain, cytoplasmic): involved in, IEA
- sun-1 (Sun domain-containing protein 1): involved in, IMP PMID:14697201

Further genes annotated to more specific terms (7):
- pam-1 (Puromycin-sensitive aminopeptidase)
- math-33 (Ubiquitin carboxyl-terminal hydrolase 7)
- atx-2 (Ataxin-2 homolog;Sm domain-containing protein)
- lis-1 (Lissencephaly-1 homolog)
- klp-7 (Kinesin-like protein)
- tbg-1 (Tubulin gamma chain)
- C54G6.2 (C-CAP/cofactor C-like domain-containing protein;TBCC domain-containing protein 1)
